Kinase: HIPK3 (homeodomain interacting protein kinase 3)
Organism: Homo sapiens
Source: KEA3, prePPI library
Content: binding partners predicted by PrePPI

Interacting proteins (760):
NIM1K, BTRC, MAPK4, MAPK11, SIRT1, CSNK1G1, MAP3K6, PPARG, SERINC1, SMURF1, RIOK3, ESYT2, CSNK2A3, DUSP8, SRPK1, DAPK3, DUSP7, MAP3K10, SOX2, UBR1, PPARGC1A, MAPK3, DUSP9, ADAM17, PRKAG1,
CUL1, CASP3, KRCC1, MAP4K5, XIAP, SGK1, ATF2, CDC42BPB, GNAI2, HSP90B1, ROCK2, IL6, STK17B, ATM, DAPK1, CCNG2, PIK3R2, RPS6KA2, HIPK3, PHKG1, PDIK1L, PLK2, DOCK7, TRIB3, NCOR1,
TNF, TASOR2, ANKIB1, RGS4, STK35, CBLC, FEM1A, MACF1, PRKACA, CCND2, TSSK2, VAV2, VAV3, ADNP, MDFIC, CHEK1, ITGB3, BMI1, GADD45A, ERCC6, SRSF5, NUP62, ACVR2B, TLR4, IRAK2,
IFNAR1, UACA, SRPK2, CSNK1A1L, MDM2, FRS2, RAPGEF3, RAB6A, MAPK8IP3, NBN, HSP90AB1, MAPKBP1, SENP1, ADAM9, CDK13, PRKDC, CTR9, STK4, SFN, CASP10, MIB1, DIPK2A, CSNK1G3, IGF1R, SOCS5,
PCBP2, IRAK1, MAMDC2, GRB2, UCHL1, ZYX, XRCC5, PRKCQ, PHLDA3, MATK, TRIB1, MAPK6, SCYL2, CCNO, VAPA, TBK1, MAP2K3, FER, LIMK2, FEM1C, MAP3K12, EPHA4, MAPK15, RYK, SOS1,
HSP90AA1, FEM1B, RBL2, HNRNPA1, ITGB1, PSKH2, CCNA2, GNAS, SLC25A24, NDFIP2, MYLK3, ECT2, CAMK2D, PLK4, TNKS2, ULK4, MAP2, HEXIM1, BCOR, FLT1, ZEB2, TEK, PDGFRA, CCNI, MAST3,
PTPRC, SMG1, STK17A, DYRK1A, ARRB2, DCLK2, MAPK10, NTRK1, MAP3K19, SLK, NCK2, LAX1, TFAP4, RAD21, CDK5R1, GRK2, LIG4, TRIM28, DBNL, MAPK8, BIRC6, MID1, POT1, CILK1, HACE1,
UBR2, HDAC4, PINK1, PARD3, MAPK8IP2, KIDINS220, AKT3, YWHAE, AXIN1, TAB2, STAT5A, LATS2, MASTL, PRKCI, GSK3A, RPS6KB1, RICTOR, MINK1, HACD3, PRKAR2B, DUSP19, SH3BP5, GIT2, PYDC1, CCNG1,
CCNK, STAT5B, ACVR2A, CDC27, GORASP1, SPRED1, IQGAP1, HIPK1, NTRK3, CDC42BPA, NOTCH2, EPHB2, NFKBID, NR2F2, ACVR1, SOCS3, APP, PKMYT1, IRS2, SRC, PRKAR1A, RTN4, SNRK, CDK8, SH2D3A,
OSM, NOTCH1, ASAP1, KALRN, DIPK1B, CDKN1A, SOS2, AIDA, FBXO3, ITGAV, IKBKB, LIMK1, ITGA2, AKTIP, ABI3, EPHA6, NEK10, CAMKV, NUAK2, HNRNPH1, CUL5, LATS1, TESK2, TAX1BP1, CDK5,
EPHB6, MAP2K2, MCL1, CAMK1, MAP4K1, YWHAZ, YWHAB, PKN3, CD44, CDKN1B, SUMO2, PSMD1, TERF2, DVL1, CAMK2A, YWHAH, PRKG1, STK25, MAST2, AURKA, PAFAH1B1, MKNK1, ALK, IFNG, TLK2,
ZNF107, SH3RF1, ATR, PTBP3, BCL2, LRRK2, PRKAG2, SMAD1, RBPMS, ATP6AP2, GNAZ, AP2B1, ITGB2, CCNY, APOE, TOX4, MORC3, TNFRSF11A, PML, ARHGEF6, OSBPL1A, HCLS1, PLK1, TLK1, CNPPD1,
FES, SON, UBE2I, DAG1, ADRB2, PRKCG, TAOK2, MYLK4, PKN1, MAK, SH2D3C, MAP3K20, TSSK6, ACAP2, OXSR1, STK3, SBK1, PXK, ZFYVE28, MAP3K13, RPS6KA4, ERBB2, CCNL2, ULK2, GSK3B,
FBXW11, BCL3, MECOM, PRKCH, CCND1, VRK3, ATP1B1, PLK5, DENND5A, PRKD1, EZR, PEAK1, MAP3K2, MAP3K5, PRKCD, SERBP1, SNCA, NPR1, ANKRD17, MAP4K2, DYRK2, PNCK, JAK1, CSNK2A1, LIMS2,
ARNT, PDPK1, MAP2K4, RAD23B, ERN2, HGS, CSNK1D, PRP4K, JUN, CREBBP, BIRC7, CAD, MAPK8IP1, MBIP, MUL1, EIF2AK2, HIPK2, DUSP22, RPS6KC1, SIAH2, AAK1, MIF, MTOR, CDK17, SPRY1,
FLNC, SOCS1, FKBP1A, CDKN2A, TRA2B, DIPK1A, NF2, KSR1, PIK3R4, CSNK1A1, INPPL1, ESR1, PAN3, ABI1, NFKB1, MAST4, EGFLAM, GNAI1, CEP43, MAP3K11, CD81, TNIK, CCNA1, MAP3K14, TSC2,
TAOK1, COPB1, RASA1, TNKS, DUSP16, ABL2, ROCK1, PDGFRB, APC, RIPK1, DYRK4, HSPA4, RIPK2, STK36, FOXO1, PAK2, CCNF, INPP5K, RAPGEF2, FYN, CHUK, PSKH1, ACVR1B, PAK1, NCK1,
NEK9, GALNT3, RPL27A, AR, RPS6KB2, PRKAR1B, PRKAA1, SMAD4, TERF1, CIT, ITGA5, TRAF4, BTK, KITLG, MARK3, SNX6, TP73, STAT3, BMP4, CAB39, MAP3K7, TTK, TLR3, PDCD4, PRKG2,
PLS3, BMPR1B, PRPF40A, KIT, SIK2, MUSK, PPP1R12A, SPRY4, CRKL, TAOK3, BMPR2, PSEN1, ANAPC4, PIK3CB, NLK, BRAF, DEPTOR, ITGA1, TRAF6, MAPKAPK3, SMAD3, AKT2, BARD1, NEK5, MALT1,
CAMKK2, SP100, STK40, CDKL4, SPRED2, RBL1, MAVS, MYLK2, MSX2, NPTN, TNNI3K, UBQLN1, PRKCZ, CRK, BMP7, GAK, PLCG2, BMX, ANKRD13C, DYRK1B, MAP3K4, UBR5, ATXN1, MAP3K9, PIM3,
CCNT1, ERBB3, MAP3K1, SYK, PRKD3, MDFI, NR3C1, RAD50, TLR6, MAP2K7, MAP3K3, RPS6KA5, SRSF1, EGFR, BAG3, PRKAR2A, RHOA, ARRB1, LMTK2, OGA, PSMD10, STK32C, IKBKE, GALNT2, HNRNPA2B1,
SNIP1, EDN1, HSPA5, RASSF1, CAV1, PRKACG, TNK2, JAK3, MAPKAPK2, IL6ST, ABL1, MSX1, CCNT2, NF1, MKNK2, FADD, ROR2, CTNNB1, IL11, CCNB1, GNAQ, CLK1, ACVR1C, CREB1, PSMD4,
CSNK1E, MAP3K21, YWHAG, PTK2B, COQ8A, PRKCB, C1QA, BRCA1, CCNE2, CYLD, STAT1, SPRED3, IL1B, TRAF2, PRKAB1, SKIL, STK24, CNKSR3, GRK5, DYRK3, DUSP3, NRBP2, GUCY2F, API5, AGGF1,
CCNYL1, PIM1, TRIO, ANKRD28, PTPN11, ITK, PTK2, TAF1, ITSN1, NEK3, RHOC, HDAC2, NPM1, TNFRSF19, GRK4, MAP2K5, MAP3K8, DUSP6, CASP8, CAMK1D, ITCH, MAPK14, RPS6KA3, DDX42, TEC,
DAXX, SCYL3, BMPR1A, MYLK, SPRY2, CFLAR, DDX3X, MAPK1, PIK3R1, MAP2K1, CUL4A, EPHA10, MIER1, SH3GLB1, PRKACB, PIAS1, AKT1, EP300, MAPK7, ZDHHC17, HECTD1, NEK11, RELA, TRIB2, MAP2K6,
FGFR1, RB1, TGFB1, RET, MARK2, LHX4, ERBB4, GNA13, SP1, CAV3, CUL3, KSR2, FAS, HDAC1, SOCS4, MTMR4, LYN, PLK3, SPEG, IBTK, GNAL, FGFR3, ILK, DENND1B, CDK7,
PAK4, PRKY, LIMD1, MAPRE1, SMAD2, MARK4, TGFB1I1, GALNT1, CDK9, STRADB, MLKL, CAMK2G, DUSP10, MBD1, OTUD4, CCND3, CDK5R2, MEN1, PRKCA, MAST1, CASK, JAK2, DICER1, HEYL, LRRK1,
PDPK2P, CLK4, RSF1, SQSTM1, GPS2, RGS3, PIK3CA, FGD4, TP53, RB1CC1, SMAD7, PHIP, FGF14, STK38, UHMK1, NEK6, SORBS3, DAPK2, NFKBIA, HIPK4, PPP2R1A, STK26, GRK1, SETD2, SIAH1,
EIF2AK1, TGFBR1, INPP5J, MLLT1, PPP2CA, GAB2, NUAK1, MAPK9, SHC1, CAMKK1, CDK1, CDK2, CLK3, STK38L, SGK3, CASP9, WNK2, GNAI3, BDKRB2, NEK7, BIRC2, GLUL, CXCR4, YES1, ELAVL1,
RAF1, TGFBR2, STK11, ERN1, PPFIA1, SIN3A, MAPKAPK5, PKN2, STK32B, PTEN, NEK4, DSTYK, BECN1, TBCK, CDKL2, KRAS, YWHAQ, ANKRD50, MAP4K3, SUMO1, CDK10, PPP1R12B, SIK3, CUL4B, PPM1A,
MLXIPL, PHKG2, MADD, FGFR2, PRKCE, CAPRIN1, CSNK2A2, FRK, INSR, IRAK3
